Organism: Homo sapiens
Source: Harmonizome dataset GAD Gene-Disease Associations
Set type: disease
Association: gene-disease associations curated from genetic association studies
Measurement: genetic association by data aggregation from genome-wide association and other genetic association studies

Genes (16):
- PDE7B (phosphodiesterase 7B)
- SMAP1 (small ArfGAP 1)
- DACH1 (dachshund family transcription factor 1)
- GABRB2 (gamma-aminobutyric acid type A receptor subunit beta2)
- CNTN5 (contactin 5)
- SLC37A1 (solute carrier family 37 member 1)
- MAGI1 (membrane associated guanylate kinase, WW and PDZ domain containing 1)
- VPS41 (VPS41 subunit of HOPS complex)
- FAM117B (family with sequence similarity 117 member B)
- HIF1A (hypoxia inducible factor 1 subunit alpha)
- ARL6IP6 (ARF like GTPase 6 interacting protein 6)
- EPB41L2 (erythrocyte membrane protein band 4.1 like 2)
- IL20RA (interleukin 20 receptor subunit alpha)
- CPA6 (carboxypeptidase A6)
- TMPRSS15 (transmembrane serine protease 15)
- PRPF40A (pre-mRNA processing factor 40A)

Set: cd40 ligand
